Gene set: 12747878-Table2
Species: Homo sapiens
Database: Harmonizome dataset GeneSigDB Published Gene Signatures
Study: PMID:12747878
Link: http://genesigdb.org/genesigdb/signaturedetail.jsp?signatureId=12747878-Table2
Set type: PubMedID
Association: gene-PubMedID associations by PubMedID of publication reporting gene signature
Measurement: association by data aggregation

Genes (155):
ISG15, SCO2, DNAAF4, DUSP3, NCOA1, PLAAT4, OSBPL1A, MYBL2, XAF1, BTN3A3, APOL1, HLA-DMB, OAS1, MOAP1, OASL, PPP2R5C, PSMB9, IRF1, LAMP3, CORO1A, MX1, CTDSPL, KLK11, IFI30, LRIG1,
CCDC28A, LAG3, TOX4, BTF3, LTF, BRCA1, ENPP1, TRIM26, UNC13B, TAP2, COL4A6, CRIM1, LGALS9, MRPL33, HLA-F, ANAPC7, BTN3A2, LILRB1, ADAMDEC1, PSME2, ERCC1, TNFRSF10B, CIRBP, KIFC1, IL2RG,
IFI27, PIEZO1, MTUS1, GABBR1, AURKA, BST2, PPL, TACSTD2, ZAP70, FGFR4, SSBP2, TYMP, XPO7, TAP1, IFI44, EIF3D, BEX4, GZMK, GAB2, IRF7, IDO1, GBP2, IFIT1, ITPR1, GBP1,
IFNGR2, CD3D, IFI44L, IFI35, IFITM1, OAS2, ANG, GZMB, ATP5F1D, CDC50B, ARMCX2, CASP4, PTPRC, GLT8D1, WARS1, AKAP9, CCL17, MSC, CXCL11, AKR7A2, CLDN8, TYMS, FMO5, UBE2L6, HLA-A,
GNLY, ENTPD4, ISG20, LCP1, TOP2A, DLX2, DCTD, IFITM3, SLC30A9, STAT1, PIGF, RSAD2, SQLE, STMN1, IRF9, HLA-C, ASAH1, TNK1, FARP1, TRIM21, PEX19, UBE2S, GNG12, TRIP6, PER2,
RPL19, SHC2, PLAUR, GLRB, CCL20, UBE2C, MX2, JRK, LAMC2, SMS, GCH1, CHI3L2, DRC3, SGK1, LLGL2, CCL13, CD2, FBXO9, COBLL1, C1orf21, SALL2, LGALS3BP, CCL5, NME1, PDE4DIP,
IFIT3, IFI6, CXCL10, MCAT, CXCL9
